Organism: Homo sapiens
Source: CellMarker 2.0
Tissue: Undefined
Condition: normal

Marker genes (10):
- Perforin: company (PMID )
- FASLG (Fas ligand): reported as CD178; company (PMID )
- CD8A (CD8 subunit alpha): reported as CD8; company (PMID )
- CD3: company (PMID )
- TNF (tumor necrosis factor): reported as TNF-alpha; company (PMID )
- Granzyme B: company (PMID )
- LAMP1 (lysosome associated membrane protein 1): reported as CD107a; company (PMID )
- TNFSF10 (TNF superfamily member 10): reported as CD253; company (PMID )
- GZMA (granzyme A): experiment (PMID 34548323)
- IFN-gamma: company (PMID )

Cell type: Cytotoxic CD8+ T cell, Undefined
Cell Ontology: CL:0000794
Papers: A single-cell tumor immune atlas for precision oncology. Genome research 2021 (PMID 34548323)
